# negative regulation of protein sumoylation

Organism: Homo sapiens
Source: Gene Ontology annotations
Aspect: biological process
Evidence codes: IBA biological aspect of ancestor; IDA direct assay; IEA electronic annotation; IMP mutant phenotype; ISS sequence or structural similarity

Any process that stops, prevents, or reduces the frequency, rate or extent of the addition of SUMO groups to a protein.

Genes annotated directly (8):
- CAPN3 (calpain 3): involved in, IDA PMID:20694146
- CTNNB1 (catenin beta 1): involved in, IDA PMID:22155184
- FSCB (fibrous sheath CABYR binding protein): involved in, IEA; ISS; IBA
- GNL3L (G protein nucleolar 3 like): involved in, IMP (has input TERF1) PMID:22641345
- MAGEA2 (MAGE family member A2): involved in, IDA PMID:22117195
- PARK7 (Parkinsonism associated deglycase): involved in, IDA (has input SFPQ; part of positive regulation of transcription by RNA polymerase II) PMID:16731528
- PIAS3 (protein inhibitor of activated STAT 3): involved in, IDA PMID:24651376
- RELA (RELA proto-oncogene, NF-kB subunit): involved in, IEA

Identifier: GO:0033234
Synonyms: negative regulation of sumoylation
Parent terms: is a regulation of protein sumoylation; is a negative regulation of protein modification by small protein conjugation or removal
Regulates: negatively regulates protein sumoylation
